Structure: segment border muscle cell
Species: Drosophila melanogaster
Database: Alliance of Genome Resources curated wild-type expression
Description: Any muscle cell (FBbt:00005074) that is part of some segment border muscle (FBbt:00058316).
Identifier: FBbt:00000483
Synonyms: SBM muscle cell
Parent terms: is a lateral transverse muscle cell; part of segment border muscle
Child terms with annotated genes: A1-7 segment border muscle cell (9)

Genes expressed here (13):
- ara (araucan): (embryonic stage 15, immunohistochemistry) PMID:21811416
- caup (caupolican): (embryonic stage 15, immunohistochemistry) PMID:21811416
- Delta (delta): (embryonic stage 15, RNA in situ) PMID:20463031
- esg (escargot): (embryonic stage, in situ reporter) PMID:28305845
- lad (ladybird): (embryonic stage 11, immunohistochemistry) PMID:16595131
- lbe (ladybird early): (embryonic stage 13, RNA in situ) PMID:9006070; (embryonic stage 15, immunohistochemistry) PMID:10610031; 2 more
- lbl (ladybird late): (embryonic stage 13, RNA in situ) PMID:9006070; (embryonic stage 13, immunohistochemistry) PMID:9006070
- Mp20 (Muscle protein 20): (embryonic stage 15, RNA in situ) PMID:20708593
- org-1 (optomotor-blind-related-gene-1): (embryonic stage 14, in situ reporter) PMID:22318630; (embryonic stage 14, immunohistochemistry) PMID:22318630
- Pax (Paxillin): (embryonic stage 15, RNA in situ) PMID:20708593
- Poxm (Pox meso): (embryonic stage 16, in situ reporter) PMID:17942482
- Sema5c (Semaphorin 5c): (embryonic stage 16, RNA in situ) PMID:11458392; (embryonic stage 16, immunohistochemistry) PMID:11458392
- sr (stripe): (embryonic stage 15, immunohistochemistry) PMID:10949042

Further genes annotated to more specific terms (8):
- rost (rolling stone)
- mtSSB (mitochondrial single stranded DNA-binding protein)
- bon (bonus)
- side-IV (sidestep IV)
- gsb-n (gooseberry-neuro)
- spz5 (spatzle 5)
- Ten-m (Tenascin major)
- spz (spatzle)
